Organism: Gallus gallus
Source: miEAA, GO Annotations indirect mature

microRNAs (1):
gga-miR-2131-5p

microRNA set: FMN binding (GO:0010181)
